cfa-miR-25
Canis lupus familiaris, miRDB v6.0

Method: targets predicted by MirTarget, scored from 50 to 100; a score above 80 is most likely real

Predicted targets, score 80 to 90 (87):
- ADAMTSL1 (ADAMTS like 1)
- ARMC1 (armadillo repeat containing 1)
- ARRDC3 (arrestin domain containing 3)
- BCAT2 (branched chain amino acid transaminase 2)
- BSDC1 (BSD domain containing 1)
- C11H5orf24 (chromosome 11 C5orf24 homolog)
- C3AR1 (complement C3a receptor 1)
- CADM2 (cell adhesion molecule 2)
- CDK16 (cyclin dependent kinase 16)
- CEP41 (centrosomal protein 41)
- CFAP210 (cilia and flagella associated protein 210)
- CNIH1 (cornichon family AMPA receptor auxiliary protein 1)
- CNTN1 (contactin 1)
- CPEB2 (cytoplasmic polyadenylation element binding protein 2)
- DDX3X (DEAD-box helicase 3 X-linked)
- DSC2 (desmocollin 2)
- DUS2 (dihydrouridine synthase 2)
- DUSP5 (dual specificity phosphatase 5)
- DYNLT3 (dynein light chain Tctex-type 3)
- ERGIC2 (ERGIC and golgi 2)
- EVI5 (ecotropic viral integration site 5)
- FAM20C (FAM20C golgi associated secretory pathway kinase)
- FHL2 (four and a half LIM domains 2)
- FILIP1 (filamin A interacting protein 1)
- FKBP1A (FKBP prolyl isomerase 1A)
- FOSL2 (FOS like 2, AP-1 transcription factor subunit)
- FOXN2 (forkhead box N2)
- FXR1 (FMR1 autosomal homolog 1)
- GFPT2 (glutamine-fructose-6-phosphate transaminase 2)
- GPR180 (G protein-coupled receptor 180)
- HIVEP1 (HIVEP zinc finger 1)
- HPS6 (HPS6 biogenesis of lysosomal organelles complex 2 subunit 3)
- IDH1 (isocitrate dehydrogenase (NADP(+)) 1)
- IRAK1 (interleukin 1 receptor associated kinase 1)
- ISCA1 (iron-sulfur cluster assembly 1)
- ITGA5 (integrin subunit alpha 5)
- ITGA6 (integrin subunit alpha 6)
- ITPR1 (inositol 1,4,5-trisphosphate receptor type 1)
- KIFBP (kinesin family binding protein)
- KNTC1 (kinetochore associated 1)
- LMBR1L (limb development membrane protein 1 like)
- LONRF3 (LON peptidase N-terminal domain and ring finger 3)
- LYST (lysosomal trafficking regulator)
- MAP1B (microtubule associated protein 1B)
- MAPK8 (mitogen-activated protein kinase 8)
- MFHAS1 (multifunctional ROCO family signaling regulator 1)
- MYCBP2 (MYC binding protein 2)
- NEFL (neurofilament light chain)
- NUP43 (nucleoporin 43)
- PDE10A (phosphodiesterase 10A)
- PDZD8 (PDZ domain containing 8)
- PIAS4 (protein inhibitor of activated STAT 4)
- PITPNA (phosphatidylinositol transfer protein alpha)
- PKDCC (protein kinase domain containing, cytoplasmic)
- PLEKHA1 (pleckstrin homology domain containing A1)
- PNISR (PNN interacting serine and arginine rich protein)
- PPP1R12A (protein phosphatase 1 regulatory subunit 12A)
- PPP1R12C (protein phosphatase 1 regulatory subunit 12C)
- PTGER4 (prostaglandin E receptor 4)
- RBM27 (RNA binding motif protein 27)
- RBPMS2 (RNA binding protein, mRNA processing factor 2)
- RFC4 (replication factor C subunit 4)
- RGL1 (ral guanine nucleotide dissociation stimulator like 1)
- RIMS2 (regulating synaptic membrane exocytosis 2)
- SGPP1 (sphingosine-1-phosphate phosphatase 1)
- SH3D19 (SH3 domain containing 19)
- SLC25A16 (solute carrier family 25 member 16)
- SLC25A51 (solute carrier family 25 member 51)
- SNAPC1 (small nuclear RNA activating complex polypeptide 1)
- SNN (stannin)
- SNX31 (sorting nexin 31)
- SPRYD4 (SPRY domain containing 4)
- SSBP2 (single stranded DNA binding protein 2)
- STAT2 (signal transducer and activator of transcription 2)
- STRN3 (striatin 3)
- SYNJ1 (synaptojanin 1)
- TBL1XR1 (TBL1X/Y related 1)
- TCF21 (transcription factor 21)
- TMOD3 (tropomodulin 3)
- TTC9 (tetratricopeptide repeat domain 9)
- TULP4 (TUB like protein 4)
- UBXN4 (UBX domain protein 4)
- UGP2 (UDP-glucose pyrophosphorylase 2)
- USP36 (ubiquitin specific peptidase 36)
- WARS1 (tryptophanyl-tRNA synthetase 1)
- WDFY3 (WD repeat and FYVE domain containing 3)
- ZNF287 (zinc finger protein 287)

Predicted targets, score 90 to 100 (48):
AARS1, APPL1, B3GALT2, BLTP1, BTG2, C31H21orf91, CBLN4, CD69, DCAF6, DMXL1, DNAJB9, DOCK9, EDEM1, EPG5, FBN1, FBXW7, FNIP1, FNIP2, GOLGA3, HIPK3, IBTK, ITPRID2, KMT5B, MIA3, MORC3,
NEFH, NEFM, NSF, OSBPL8, PCOLCE2, PIKFYVE, PP2D1, PPCS, PPP1R37, PRSS12, PTAR1, PTPRD, PTPRO, RAB23, RHPN2, RNF180, SNX13, TECPR2, TEF, TMF1, UBE2W, USP28, ZFC3H1

Transcript models since retired from RefSeq, score 80 or more (286):
XM_014117468, XM_014107994, XM_014112601, XM_014118558, XM_005640037, XM_014107996, XM_014108917, XM_014115487, XM_014109681, XM_541303, XM_005636806, XM_005629393, XM_535503, XM_014108918, XM_014109679, XM_005629339, XM_014106293, XM_536209, XM_005640472, XM_014116421, XM_014116422, XM_539054, XM_014119573, XM_547027, XM_014118563,
XM_005639941, XM_546411, XM_536337, XM_005640038, XM_005617434, XM_014106315, XM_014107997, XM_014111060, XM_545352, XM_005636006, XM_014110784, XM_014108542, XM_014118572, XM_005628956, XM_014115625, XM_848080, XM_005624201, XM_014115528, XM_014110615, XM_005620083, XM_014118562, XM_005627846, XM_014119546, XM_005618223, XM_005640040,
XM_014109376, XM_536512, XM_843331, XM_014111900, XM_014119551, XM_014106310, XM_014109683, XM_005637935, XM_005633287, XM_014117754, XM_014119576, XM_005621282, XM_005627854, XM_005624676, XM_014109725, XM_014106295, XM_005636012, XM_014118570, XM_014106309, XM_014113099, XM_014106289, XM_005628729, XM_857127, XM_844815, XM_014115529,
XM_014116420, XM_014117752, XM_014118559, XM_014121537, XM_014122446, XM_014106283, XM_005633255, XM_014106303, XM_014115525, XM_005627571, XM_014106291, XM_014114432, XM_014110859, XM_003434524, XM_005636011, XM_005627853, XM_005638773, XM_005640594, XM_846737, XM_005636010, XM_014112604, XM_005627859, XM_014116157, XM_014106294, XM_005633288,
XM_005618188, XM_014112695, XM_005615565, XM_846431, XM_014106314, XM_014107995, XM_851068, XM_850902, XM_003434973, XM_014119572, XM_014106311, XM_005637938, XM_005627085, XM_014109682, XM_014109680, XM_014118574, XM_005618187, XM_014120421, XM_005627569, XM_014113411, XM_005629169, XM_005623010, XM_005636008, XM_014113096, XM_014113112,
XM_005640474, XM_005617432, XM_014111901, XM_005629173, XM_005634727, XM_014122424, XM_003432014, XM_014108600, XM_005636003, XM_535424, XM_005640411, XM_005619241, XM_014118561, XM_005627538, XM_014117786, XM_005629384, XM_005627082, XM_014117756, XM_535606, XM_014117755, XM_014114065, XM_014107712, XM_005627084, XM_014112077, XM_540978,
XM_843128, XM_005637882, XM_545293, XM_014118567, XM_014118571, XM_014112600, XM_014110382, XM_014122030, XM_014117469, XM_014121411, XM_014106306, XM_005626841, XM_014106497, XM_014106307, XM_014106308, XM_005638474, XM_014119552, XM_014112602, XM_005626014, XM_014119426, XM_014113234, XM_005637939, XM_014112966, XM_005626657, XM_005627848,
XM_005626015, XM_003639531, XM_005615566, XM_005635352, XM_014116156, XM_014111065, XM_005630111, XM_014106285, XM_005615545, XM_005618245, XM_546290, XM_014112605, XM_014119502, XM_005618246, XM_014118569, XM_014118564, XM_014114988, XM_014106272, XM_014117753, XM_014117757, XM_014106312, XM_540737, XM_014113092, XM_537352, XM_005628960,
XM_532872, XM_014122244, XM_005626153, XM_014111163, XM_536048, XM_014118568, XM_005640473, XM_545878, XM_014108915, XM_014110787, XM_014112606, XM_014106284, XM_005628957, XM_005616531, XM_005638775, XM_014108544, XM_546269, XM_014108546, XM_014118573, XM_005637936, XM_014121584, XM_014115526, XM_005629168, XM_005637817, XM_005630112,
XM_536008, XM_014115530, XM_005626996, XM_014113107, XM_541589, XM_014107993, XM_014112608, XM_005635626, XM_014108545, XM_014113109, XM_014106287, XM_845041, XM_014118560, XM_005633257, XM_005620084, XM_014106304, XM_014110785, XM_014107476, XM_005637940, XM_005640475, XM_014118123, XM_014112603, XM_014121158, XM_014118566, XM_005636004,
XM_005620800, XM_545196, XM_014109378, XM_014108899, XM_014106286, XM_005621922, XM_014112696, XM_005627570, XM_014121564, XM_534280, XM_014108916, XM_005621980, XM_546518, XM_005621919, XM_005637937, XM_014120548, XM_014110380, XM_005628959, XM_014108914, XM_014115910, XM_005636009, XM_014110788, XM_014112697, XM_005631964, XM_014108688,
XM_014108543, XM_534537, XM_005616530, XM_014118170, XM_014114022, XM_005619757, XM_014121159, XM_014106302, XM_014106301, XM_005621925, XM_014106305
